Organism: Canis lupus familiaris
Source: Gene Ontology annotations
Aspect: molecular function
Evidence codes: IBA biological aspect of ancestor; IEA electronic annotation

Genes annotated directly (1):
- ADM: enables, IBA; IEA

GO term: adrenomedullin receptor binding
Binding to an adrenomedullin receptor.
Identifier: GO:0031700
Parent terms: is a G protein-coupled receptor binding
